Pandinus imperator: curated Gene Ontology annotations
Source: UniProt-GOA
Evidence codes: EXP inferred from experiment; IDA direct assay

negative regulation of voltage-gated potassium channel activity (biological process, GO:1903817)
- C0HKB2 (Potassium channel toxin alpha-KTx 24.1): involved in, IDA PMID:28502745
- C0HKB3 (Potassium channel toxin kappa-KTx 2.9): involved in, IDA PMID:28502745

extracellular region (cellular component, GO:0005576)
- P84464 (Tetrapandin-2): located in, EXP PMID:14583617
- Q10726 (Potassium channel toxin alpha-KTx 6.1): located in, EXP PMID:8645186; located in, EXP PMID:8913348
- C0HKB2: located in, IDA PMID:28502745
- P56972 (Scorpine): located in, EXP PMID:10767415
- P59868 (Imperacalcin): located in, EXP PMID:9108323
- P84465 (Tetrapandin-1): located in, EXP PMID:14583617
- P58498 (Potassium channel toxin alpha-KTx 6.4): located in, EXP PMID:9655636
- C0HKB3: located in, IDA PMID:28502745
- P58490 (Potassium channel toxin alpha-KTx 6.5): located in, EXP PMID:9655636
- P83240 (Pandinin-2): located in, EXP PMID:11563967
